postnatal lethality, complete penetrance (part 1 of 2)
Mus musculus, Mouse Genome Informatics, Mammalian Phenotype annotations of single-gene genotypes

premature death anytime between the neonatal period and weaning age of all organisms of a given genotype in a population (Mus: P1 to approximately 3 weeks of age)

Identifier: MP:0011085
Synonyms: complete postnatal lethality; juvenile lethality, complete penetrance
Parent terms: is a postnatal lethality; is a lethality during fetal growth through weaning, complete penetrance

Genes whose perturbation gives this phenotype (465):
- Ache: Ache<tm1Loc>/Ache<tm1Loc> PMID:10869390
- Acta1: Acta1<tm1Jll>/Acta1<tm1Jll> PMID:12138199
- Actc1: Actc1<tm1Jll>/Actc1<tm1Jll> PMID:9114002
- Acvr2b: Acvr2b<tm1Enl>/Acvr2b<tm1Enl> PMID:9242489
- Adam17: Adam17<tm1.1Bbl>/Adam17<tm1.1Bbl> PMID:17709479
- Adam22: Adam22<tm1Sag>/Adam22<tm1Sag> PMID:15876356
- Adam23: Adam23<Gt(KST021)Byg>/Adam23<Gt(KST021)Byg> PMID:11431694; Adam23<tm1.2Mejr>/Adam23<tm1.2Mejr> PMID:24715463
- Adarb1: Adarb1<tm1Phs>/Adarb1<tm1Phs> PMID:10894545
- Adcy3: Adcy3<tm1Dgen>/Adcy3<tm1Dgen>
- Adcy7: Adcy7<tm1Dgen>/Adcy7<tm1Dgen>
- Adcyap1: Adcyap1<tm1Nms>/Adcyap1<tm1Nms> PMID:11579206
- Adk: Adk<tm1Bois>/Adk<tm1Bois> PMID:11997462
- Afg3l2: Afg3l2<par>/Afg3l2<par>; Afg3l2<Emv66>/Afg3l2<Emv66> PMID:18337413
- Agpat1: Agpat1<em1Andm>/Agpat1<em1Andm>
- Ahi1: Ahi1<tm1Jgg>/Ahi1<tm1Jgg> PMID:20081859
- Aldh1a2: Aldh1a2<tm1Dll>/Aldh1a2<tm1Ipc> PMID:12563036
- Aldh5a1: Aldh5a1<tm1Kmg>/Aldh5a1<tm1Kmg> PMID:11544478
- Alpl: Alpl<tm1Sor>/Alpl<tm1Sor> PMID:7550313; Alpl<tm1Jlm>/Alpl<tm1Jlm> PMID:9056646
- Angpt2: Angpt2<tm1Gdy>/Angpt2<tm1Gdy> PMID:12361603
- Ank1: Ank1<pale>/Ank1<pale>; Ank1<MRI23420>/Ank1<MRI23420> PMID:22723917
- Ank2: Ank2<tm1Bnt>/Ank2<tm1Bnt> PMID:9832558
- Ank3: Ank3<tm2.2Bnt>/Ank3<tm2.2Bnt> PMID:23530049
- Ano1: Ano1<tm1Bdh>/Ano1<tm1Bdh> PMID:18585372; Ano1<tm1.2Cahb>/Ano1<tm1.2Cahb> PMID:24401273
- Apaf1: Apaf1<tm1Mak>/Apaf1<tm1Mak> PMID:9753321
- Apc: Apc<tm2Rfo>/Apc<tm2Rfo> PMID:19578404
- Aqp11: Aqp11<sjds>/Aqp11<sjds> PMID:10224267; Aqp11<sjds>/Aqp11<sjds> PMID:18701606; Aqp11<sjds>/Aqp11<tm1Lex> PMID:18701606
- Aqp2: Aqp2<tm1Ask>/Aqp2<tm1Ask> PMID:11035038; Aqp2<tm1.1Ask>/Aqp2<tm1.1Ask> PMID:11035038; Aqp2<tm1.1Nlsn>/Aqp2<tm1.1Nlsn> PMID:16581908
- Arg1: Arg1<tm1Rki>/Arg1<tm1Rki> PMID:12052859
- Arhgap35: Arhgap35<tm1Jset>/Arhgap35<tm1Jset> PMID:11044403; Arhgap35<m1Bchd>/Arhgap35<m1Bchd> PMID:26859289
- Arl3: Arl3<Gt(OST263303)Lex>/Arl3<Gt(OST263303)Lex> PMID:16565502; Arl3<Gt(EUCJ0159b07)Hmgu>/Arl3<Gt(EUCJ0159b07)Hmgu> PMID:26814127
- Arnt2: Arnt2<tm1Mcs>/Arnt2<tm1Mcs> PMID:11381139; Arnt2<tm1Yfk>/Arnt2<tm1Yfk> PMID:11318878
- Art4: Do/Do
- Arx (aristaless related homeobox): Arx<tm1Pgr>/Y PMID:14561778
- Ascl2: Ascl2<tm1Alj>/Ascl2<+> PMID:7773285
- Asl: Asl<tm1Wjc>/Asl<tm1Wjc> PMID:12559843
- Atp1b2: Atp1b2<tm1Msch>/Atp1b2<tm1Msch> PMID:7525597
- Atp6v0a1: Atp6v0a1<em2Hisa>/Atp6v0a1<em2Hisa> PMID:33833240
- Atp7a: Atp7a<Mo-10H>/Y; Atp7a<Mo-13H>/Y; Atp7a<Mo-2Acre>/Y PMID:9147646; 2 more
- Atp7b: Atp7b<tx>/Atp7b<tx> PMID:6863890
- Atp8a2: Atp8a2<agil>/Atp8a2<agil>
- Avp: Avp<tm1Hari>/Avp<tm1Hari> PMID:19297548; Avp<tm1Lja>/Avp<tm1Lja> PMID:14660745; Avp<tm1Chron>/Avp<tm1Chron> PMID:26342201
- Avpr2: Avpr2<tm1Jwe>/Y PMID:11104789
- Bag3: Bag3<tm1.1Jhl>/Bag3<tm1.1Jhl> PMID:18840758
- Barhl2: Barhl2<tm1Gan>/Barhl2<tm1Gan> PMID:19339595
- Baz1b (bromodomain adjacent to zinc finger domain, 1B): Baz1b<tm1Ska>/Baz1b<tm1Ska> PMID:19470456
- Bbip1: Bbip1<tm1.1Gne>/Bbip1<tm1.1Gne> PMID:24316073
- Bckdhb: Bckdhb<em1(IMPC)J>/Bckdhb<em1(IMPC)J> PMID:36880392
- Bclaf1: Bclaf1<tm1Raz>/Bclaf1<tm1Raz> PMID:19008920
- Bdnf: Bdnf<tm1Lfr>/Bdnf<tm1Lfr> PMID:8137432; Bdnf<tm1Par>/Bdnf<tm1Par> PMID:9364058; Bdnf<tm1Tbn>/Bdnf<tm1Tbn> PMID:7568031
- Bicc1: Bicc1<jcpk-bpk>/Bicc1<jcpk-bpk> PMID:8887273; Bicc1<jcpk>/Bicc1<jcpk> PMID:1557392; Bicc1<tm1Emdr>/Bicc1<tm1Emdr>; 1 more
- Bmp4: Bmp4<tm1Blh>/Bmp4<tm3.1Blh> PMID:12975322
- Bmp7: Bmp7<tm1Kry>/Bmp7<tm1Kry> PMID:7590255
- bpck: bpck/bpck PMID:19211713
- Bsnd: Bsnd<tm1.1Tjj>/Bsnd<tm1.1Tjj> PMID:18833191
- Btbd7: Btbd7<tm1.1Kmy>/Btbd7<tm1.1Kmy> PMID:28506999
- C1galt1c1: C1galt1c1<tm1.2Rdcu>/C1galt1c1<+> PMID:20439703
- Cacna1a: Cacna1a<tm1Nobs>/Cacna1a<tm2Nobs> PMID:19854154; Cacna1a<tm1Lory>/Cacna1a<tm1Lory> PMID:28688851
- Cacna1c: Cacna1c<tm5.1Hfm>/Cacna1c<tm5.1Hfm> PMID:21832054; Cacna1c<tm2Itl>/Cacna1c<+> PMID:21878566; Cacna1c<tm2Itl>/Cacna1c<tm2Itl> PMID:21878566
- Camta1: Camta1<tm1.2Eno>/Camta1<tm1.2Eno> PMID:25049392
- Card14: Card14<em9Lutzy>/Card14<em9Lutzy> PMID:29689250
- Casp3 (caspase 3): Casp3<tm1Flv>/Casp3<tm1Flv> PMID:8934524
- Casr: Casr<tm1Ces>/Casr<tm1Ces> PMID:11517179
- Cbfb (core binding factor beta): Cbfb<tm3Ppl>/Cbfb<+> PMID:20478528
- Ccdc39: Ccdc39<prh>/Ccdc39<prh> PMID:29317443; Ccdc39<prh>/Ccdc39<tm1a(KOMP)Wtsi> PMID:29317443
- Ccdc40 (coiled-coil domain containing 40): Ccdc40<lnks>/Ccdc40<lnks> PMID:21131974
- Cct2: Cct2<em1Tiwata>/Cct2<em2Tiwata> PMID:38830954
- Cd247: Cd247<tm2Tks>/Cd247<tm2Tks> PMID:8131747
- Cdkn1c: Cdkn1c<tm1Sje>/Cdkn1c<tm1Sje> PMID:9144284; Cdkn1c<tm1Sje>/Cdkn1c<+> PMID:16702402
- Celf2: Celf2<tm1.1Yjin>/Celf2<tm1.1Yjin> PMID:27253061
- Cep55: Cep55<em1.1Hyli>/Cep55<em1.1Hyli> PMID:33475699
- Cfc1: Cfc1<tm1Cbm>/Cfc1<tm1Cbm> PMID:10574770
- Cfl2 (cofilin 2, muscle): Cfl2<tm1.1Itl>/Cfl2<tm1.1Itl> PMID:22343409
- Cftr: Cftr<tm1Hsc>/Cftr<tm1Hsc> PMID:8589719
- Chd2: Chd2<Gt(RRBO46)Byg>/Chd2<Gt(RRBO46)Byg> PMID:16810678; Chd2<Gt(RRBO46)Byg>/Chd2<Gt(RRBO46)Byg> PMID:18386809
- Chd4: Chd4<em1Flc>/Chd4<em1Flc> PMID:37254794
- Chrng: Chrng<tm1Mtak>/Chrng<tm1Mtak> PMID:12101101
- Cit: Cit<tm1Fdc>/Cit<tm1Fdc> PMID:11086988
- Clcf1: Clcf1<tm1Zou>/Clcf1<tm1Zou> PMID:19098279
- Cldn7: Cldn7<tm1Yche>/Cldn7<tm1Yche> PMID:19759267
- Cnga2: Cnga2<tm1Ngai>/Y PMID:8893025
- Cntn1: Cntn1<tm1Brns>/Cntn1<tm1Brns> PMID:10595523
- Col4a2: Col4a2<ENU415>/Col4a2<ENU415> PMID:17179069
- Col7a1: Col7a1<tm1Uit>/Col7a1<tm1Uit> PMID:10523500; Col7a1<tm1Uit>/Col7a1<tm1Uit> PMID:19893033
- Cps1 (carbamoyl-phosphate synthetase 1): Cps1<tm1Mw>/Cps1<tm1Mw> PMID:9862865
- Crebbp: Crebbp<tm1Reck>/Crebbp<+> PMID:14517256
- Crim1: Crim1<tm1.1Dpen>/Crim1<tm1.1Dpen> PMID:22511315
- Csf1r: Csf1r<tm1Ers>/Csf1r<tm1Ers> PMID:15312244
- Csnk1d: Csnk1d<Gt(TEA020)Byg>/Csnk1d<Gt(TEA020)Byg> PMID:15800623
- Cst6: Cst6<ichq>/Cst6<+> PMID:12393798
- Cyfip2: Cyfip2<tm1(KOMP)Vlcg>/Cyfip2<tm1(KOMP)Vlcg> PMID:25432536
- Cys1: Cys1<cpk>/Cys1<cpk> PMID:7062441
- Dab1: Dab1<scm-6J>/Dab1<scm-6J>
- Dbt: Dbt<tm1Geh>/Dbt<tm1Geh> PMID:16579849
- Dchs1 (dachsous cadherin related 1): Dchs1<tm1.2Irv>/Dchs1<tm1.2Irv> PMID:21303848
- Dgat2: Dgat2<tm1Lex>/Dgat2<tm1Lex>
- Dhrs7b: Dhrs7b<Gt(OST255410)Lex>/Dhrs7b<Gt(OST255410)Lex>
- Dlx5: Dlx5<tm1.1Levi>/Dlx5<+> PMID:10433909
- Dnaaf4: Dnaaf4<tm1.2Jjlo>/Dnaaf4<tm1.2Jjlo> PMID:23872636
- Dnm1: Dnm1<tm1Pdc>/Dnm1<tm1Pdc> PMID:17463283; Dnm1<Ftfl>/Dnm1<Ftfl> PMID:20700442
- Dnmt3a: Dnmt3a<tm1.1Jae>/Dnmt3a<tm1.1Jae> PMID:17477386
- Dnmt3b: Dnmt3b<tm7Enl>/Dnmt3b<tm7Enl> PMID:16501171; Dnmt3b<tm6Enl>/Dnmt3b<tm7Enl> PMID:16501171
- Dpp9: Dpp9<tm1.1Mdg>/Dpp9<tm1.1Mdg> PMID:24223149
- Drc1: Drc1<em1Mngx>/Drc1<em1Mngx> PMID:34169321; Drc1<em2Mngx>/Drc1<em2Mngx> PMID:34169321; Drc1<em3Mngx>/Drc1<em3Mngx> PMID:34169321
- Drc2: Ccdc65<em11Gpt>/Ccdc65<em11Gpt> PMID:35844805
- Drgx: Drgx<tm1And>/Drgx<tm1And> PMID:11498051
- Dscam: Dscam<tm1.1Kzy>/Dscam<tm1.1Kzy> PMID:19261893
- Dst: Dst<dt-33J>/Dst<dt-33J>; Dst<dt-J>/Dst<dt-J>
- Dvl3: Dvl3<tm1Awb>/Dvl3<tm1Awb> PMID:19008950
- Edn2: Edn2<tm1.2Nat>/Edn2<tm1.2Nat> PMID:24043815
- Edn3: Edn3<ls>/Edn3<ls> PMID:14138974
- Ednrb: Ednrb<s-17FrS>/Ednrb<s-17FrS> PMID:9371807; Ednrb<s-27Pub>/Ednrb<s-27Pub> PMID:8138159; Ednrb<tm1.1Yko>/Ednrb<tm1.1Yko> PMID:16801484; 2 more
- Efnb2: Efnb2<tm5.1Kln>/Efnb2<tm5.1Kln> PMID:15687262; Efnb2<tm5Kln>/Efnb2<tm5Kln> PMID:15687262
- Egfr (epidermal growth factor receptor): Egfr<tm1Rdk>/Egfr<tm1Rdk> PMID:7630400; Egfr<tm1Wag>/Egfr<tm1Wag> PMID:7618085
- Egr2: Egr2<tm1Grid>/Egr2<tm1Grid> PMID:8224839; Egr2<tm1Jmi>/Egr2<tm1Jmi> PMID:15695336; Egr2<tm2Jmi>/Egr2<tm2Jmi> PMID:19244508
- Eif2ak3: Eif2ak3<tm1Dron>/Eif2ak3<tm1Dron> PMID:11430819
- Eln: Eln<tm1Dyl>/Eln<tm1Dyl> PMID:10970822
- Epc1: Epc1<Gt(XB645)Byg>/Epc1<Gt(XB645)Byg> PMID:19359245
- Epcam (epithelial cell adhesion molecule): Epcam<Gt(RST412)Byg>/Epcam<Gt(RST412)Byg> PMID:23209569; Epcam<tm1.2Msiv>/Epcam<tm1.2Msiv> PMID:24337010
- Erbb3: Erbb3<tm1.1Dwt>/Erbb3<tm1.1Dwt> PMID:19690388
- Ercc1: Ercc1<tm1Dwm>/Ercc1<tm1Dwm> PMID:8275084
- Ercc5: Ercc5<tm1Shm>/Ercc5<tm1Shm> PMID:15082767
- Esrrg (estrogen-related receptor gamma): Esrrg<tm1Dgen>/Esrrg<tm1Dgen> PMID:19965931; Esrrg<tm1Rev>/Esrrg<tm1Rev> PMID:17618853; Esrrg<tm1Rev>/Esrrg<tm1Rev> PMID:19965931
- Evc: Evc<tm1Jago>/Evc<tm1Jago> PMID:17660199
- Eya4: Eya4<tm1Jse>/Eya4<tm1Jse> PMID:18219393
- Ezr: Ezr<tm1Aim>/Ezr<tm1Aim> PMID:15177033
- F10: F10<tm1Edr>/F10<tm1Edr> PMID:10739370
- F2: F2<tm1Sjd>/F2<tm1Sjd> PMID:9636195; F2<tm2Jld>/F2<tm2Jld> PMID:21436072
- F3: F3<tm1Gjb>/F3<tm1Gjb> PMID:9192667
- Fah: Fah<2R>/Fah<2R> PMID:10224267
- Fat1: Fat1<tm1Cfc>/Fat1<tm1Cfc> PMID:12724416
- Fbn1 (fibrillin 1): Fbn1<tm1Rmz>/Fbn1<tm1Rmz> PMID:12598898; Fbn1<tm3Rmz>/Fbn1<tm3Rmz> PMID:16407178; Fbn1<tm1Hcd>/Fbn1<tm1Hcd> PMID:15254584; 3 more
- Fbxo7: Fbxo7<tm1b(EUCOMM)Wtsi>/Fbxo7<tm1b(EUCOMM)Wtsi> PMID:30840666
- Fermt1: Fermt1<tm1Ref>/Fermt1<tm1Ref> PMID:19057668
- Fermt3: Fermt3<tm1Ref>/Fermt3<tm1Ref> PMID:18278053
- Fgfr1 (fibroblast growth factor receptor 1): Fgfr1<tm9.1Sor>/Fgfr1<tm9.1Sor> PMID:26341559
- Fgfr2: Fgfr2<tm2.3Dsn>/Fgfr2<+> PMID:11274405; Fgfr2<tm3Ewj>/Fgfr2<+> PMID:22585574
- fit4: fit4<1R>/fit4<1R>
- Fosl2: Fosl2<tm1Wag>/Fosl2<tm1Wag> PMID:15509771; Fosl2<tm2.1Wag>/Fosl2<tm2.1Wag> PMID:17607691
- Foxa1: Foxa1<tm1Gsc>/Foxa1<tm1Gsc> PMID:10049364; Foxa1<tm1Stf>/Foxa1<tm1Stf> PMID:10468578
- Foxe1: Foxe1<tm1Rdl>/Foxe1<tm1Rdl> PMID:9697704
- Foxf2: Foxf2<W174R>/Foxf2<W174R> PMID:22022403
- Foxi3: Foxi3<em3Akg>/Foxi3<tm1.2Akg> PMID:37041148
- Foxj1: Foxj1<tm1Slb>/Foxj1<tm1Slb> PMID:10873152
- Foxp2: Foxp2<tm1Bux>/Foxp2<tm1Bux> PMID:15983371
- Foxp3: Foxp3<tm1Tch>/Y PMID:16275384; Foxp3<tm3Tch>/Y PMID:17273171
- Fras1: Fras1<rdf>/Fras1<rdf> PMID:26813283
- Gabrg2: Gabrg2<tm1Lusc>/Gabrg2<tm1Lusc> PMID:7644489; Gabrg2<tm2.1Geh>/Gabrg2<tm2.1Geh> PMID:15850489; Gabrg2<tm1Spet>/Gabrg2<tm1Spet> PMID:17947380
- gand: gand/gand
- Gap43: Gap43<tm1Kmr>/Gap43<tm1Kmr> PMID:10430954
- Gars1: Gars1<C201R>/Gars1<C201R> PMID:19470612
- Gba1: Gba1<tm1Rlp>/Gba1<tm1Rlp> PMID:9482915; Gba1<tm2Rlp>/Gba1<tm2Rlp> PMID:9482915; Gba1<tm1.1Smoc>/Gba1<tm1.1Smoc> PMID:35711931
- Gch1: Gch1<em1Ypt>/Gch1<em1Ypt> PMID:30742839
- Gck: Gck<tm1Ts>/Gck<tm1Ts> PMID:7553875; Gck<tm1Tka>/Gck<tm1Tka> PMID:8530440; Gck<tm1.2Mgn>/Gck<tm1.2Mgn> PMID:9867845; 1 more
- Gga2: Gga2<Gt(IST10483E10)Tigm>/Gga2<Gt(IST10483E10)Tigm> PMID:22291915
- Gja1 (gap junction protein, alpha 1): Gja1<tm6.1(Gjb3)Kwi>/Gja1<tm6.1(Gjb3)Kwi> PMID:16449318
- Gk: Gk<tm1Wjc>/Y PMID:16105550
- Gli2: Gli2<tm5.1(GLI3)Alj>/Gli2<tm5.1(GLI3)Alj> PMID:14723851
- Gli3: Gli3<tm1Blnw>/Gli3<Xt-J> PMID:17266131
- Glis3: Glis3<tm1Amj>/Glis3<tm1Amj> PMID:19273592; Glis3<tm1Hiha>/Glis3<tm1Hiha> PMID:19481545; Glis3<tm1.2Chan>/Glis3<tm1.2Chan> PMID:21786021
- Glra1: Glra1<tm1Rah>/Glra1<tm1Rah> PMID:12954867; Glra1<cincinnati>/Glra1<cincinnati> PMID:17028313
- Gmnc: Gmnc<tm1a(KOMP)Wtsi>/Gmnc<tm1a(KOMP)Wtsi> PMID:26882546
- Gnas: Gnas<Oedsml>/Gnas<+> PMID:11001929; Gnas<tm1Kel>/Gnas<+> PMID:15273686
- Gnasas1: Gnasas1<tm1Jop>/Gnasas1<+> PMID:16462745; Gnasas1<tm1.1Hju>/Gnasas1<+> PMID:20427744
- Gne: Gne<tm1Dar>/Gne<tm1Dar> PMID:17549255
- Gpc3: Gpc3<tm1Fil>/Y PMID:10402475
- Grem1: Grem1<tm1Rmh>/Grem1<tm1Rmh> PMID:12808456
- Gria2: Gria2<tm1Rsp>/Gria2<+> PMID:7502080; Gria2<tm2Rsp>/Gria2<tm2Rsp> PMID:10195181; Gria2<tm2.1Rsp>/Gria2<+> PMID:10195181
- Grin1: Grin1<tm2Blt>/Grin1<tm2Blt> PMID:10818139; Grin1<tm2.1Phs>/Grin1<+> PMID:10729336; Grin1<tm1Jjwd>/Grin1<tm1Jjwd> PMID:24244696
- Grin2b: Grin2b<tm2Mim>/Grin2b<tm2Mim> PMID:9768843
- Gtf2h5: Gtf2h5<tm1.1Wive>/Gtf2h5<tm1.1Wive> PMID:23637614
- Hacd2: Hacd2<tm1a(EUCOMM)Hmgu>/Hacd2<tm1a(EUCOMM)Hmgu> PMID:36693621
- hael: hael/hael
- Hap1: Hap1<tm1Xjl>/Hap1<tm1Xjl> PMID:12890790; Hap1<tm1Hay>/Hap1<tm1Hay> PMID:11971876; Hap1<tm1Id>/Hap1<tm2Id> PMID:15496430; 1 more
- Hbb: Hbb<tm2Unc>/Hbb<tm2Unc> PMID:9490703
- Hdac4: Hdac4<tm1Eno>/Hdac4<tm1Eno> PMID:15537544
- Hecw2: Hecw2<tm1.1Fhe>/Hecw2<tm1.1Fhe> PMID:25555806
- Hes7: Hes7<tm2.1Dihz>/Hes7<tm2.1Dihz> PMID:22326607; Hes7<tm3.1Dihz>/Hes7<tm3.1Dihz> PMID:22326607
- Hey2: Hey2<tm1Mtc>/Hey2<tm1Mtc> PMID:12454287; Hey2<tm1Kkb>/Hey2<tm1Kkb> PMID:15297376
- Hmx2: Hmx3/Hmx2<tm3Tlu>/Hmx3/Hmx2<tm3Tlu> PMID:15363417
- Hmx3: Hmx3/Hmx2<tm3Tlu>/Hmx3/Hmx2<tm3Tlu> PMID:15363417
- Hoxa1 (homeobox A1): Hoxa1<tm1Mrc>/Hoxa1<tm1Mrc> PMID:1346922
- Hpdl: Hpdl<em1Jgg>/Hpdl<em1Jgg> PMID:33188300
- Hs3st1: Hs3st1<tm1Nws>/Hs3st1<tm1Nws> PMID:12671048
- Hsd3b7: Hsd3b7<tm1Rus>/Hsd3b7<tm1Rus> PMID:17601774
- Hydin: Hydin<hy3-Tg(Bdnf)459Ove>/Hydin<hy3-Tg(Bdnf)459Ove> PMID:12461648
- Id2: Id2<tm1Ago>/Id2<tm1Ago> PMID:18562627
- Igf2: Igf2<tm1Rob>/Igf2<+> PMID:9389646
- Igf2r: Igf2r<tm1Wag>/Igf2r<+> PMID:7984240; Igf2r<tm2Arge>/Igf2r<tm2Arge> PMID:8806828; Igf2r<tm1Arge>/Igf2r<tm1Arge> PMID:8806828
- Ighmbp2: Ighmbp2<em1Cll>/Ighmbp2<em1Cll> PMID:34726235
- Inpp4a: Inpp4a<wbl>/Inpp4a<wbl> PMID:11683991
- Inppl1: Phox2a/Inppl1<tm1Ssch>/Phox2a/Inppl1<tm1Ssch> PMID:11343120
- Ins2: Ins2<tm1Delt>/Ins2<+> PMID:15587270
- Insr: Insr<tm1Dac>/Insr<tm1Dac> PMID:8528241; Insr<tm1Jja>/Insr<tm1Jja> PMID:8612577; Insr<tm1Shs>/Insr<tm1Shs> PMID:15713666
- Irf2bp2: Irf2bp2<Gt(IST11591C1)Tigm>/Irf2bp2<Gt(IST11591C1)Tigm> PMID:26593974
- Irf6: Irf6<tm1Mjd>/Irf6<tm1Mjd> PMID:17041603
- Itga9: Itga9<tm1Des>/Itga9<tm1Des> PMID:10866676
- Itgb8: Itgb8<tm1Lfr>/Itgb8<tm1Lfr> PMID:12050137
- Itpa (inosine triphosphatase (nucleoside triphosphate pyrophosphatase)): Itpa<tm1Skmi>/Itpa<tm1Skmi> PMID:19498443
- Jag2: Jag2<tm1Grid>/Jag2<tm1Grid> PMID:16141228
- Jun: Jun<tm5.1(Junb)Wag>/Jun<tm5.1(Junb)Wag> PMID:11818961
- Kat2a (K(lysine) acetyltransferase 2A): Kat2a<tm3Roth>/Kat2a<tm3Roth> PMID:18330926
- Kcna2: Kcna2<tm1Tem>/Kcna2<tm1Tem> PMID:17634333; Kcna2<tm1Tem>/Kcna2<tm1Tem> PMID:17925011
- Kcnj10 (potassium inwardly-rectifying channel, subfamily J, member 10): Kcnj10<tm1Lst>/Kcnj10<tm1Lst> PMID:10908613; Kcnj10<tm1Lst>/Kcnj10<tm1Lst> PMID:19420365
- Keap1: Keap1<tm1Mym>/Keap1<tm1Mym> PMID:14517554
- Kif14: Kif14<lag>/Kif14<lag> PMID:23308235
- Kif1a: Kif1a<tm1Noh>/Kif1a<tm1Noh> PMID:9548721
- Kit: Kit<W>/Kit<W> PMID:17246829; Kit<W-e>/Kit<W-e>; Kit<W-27H>/Kit<W-27H>; 3 more
- Kitl: Kitl<Sl-5R>/Kitl<Sl-5R> PMID:12647239; Kitl<Sl-18R>/Kitl<Sl-18R> PMID:12647239; Kitl<Sl-22R>/Kitl<Sl-22R> PMID:12242245; 5 more
- Klf7: Klf7<tm1Rmz>/Klf7<tm1Rmz> PMID:15964824
- Klhl40: Klhl40<tm1.1Itl>/Klhl40<tm1.1Itl> PMID:25940086; Klhl40<tm1(KOMP)Vlcg>/Klhl40<tm1(KOMP)Vlcg> PMID:24960163
- Kmt2e: Kmt2e<tm1Nik>/Kmt2e<tm1Nik> PMID:18818388
- Krt1: Krt1<Mhdadsk12>/Krt1<Mhdadsk12> PMID:16528356
- Krt14: Krt14<tm1Der>/Krt14<tm1Der> PMID:11157990; Krt14<tm2Der>/Krt14<+> PMID:11157990
- Krt6a: Krt6a/Krt6b<tm1Cou>/Krt6a/Krt6b<tm1Cou> PMID:10953016
- Krt6b: Krt6a/Krt6b<tm1Cou>/Krt6a/Krt6b<tm1Cou> PMID:10953016
- l11Jus52: l11Jus52/l11Jus52 PMID:16466971
- l11Jus54: l11Jus54/l11Jus54 PMID:16466971
- l11Jus55: l11Jus55/l11Jus55 PMID:16466971
- l11Jus56: l11Jus56/l11Jus56 PMID:16466971
- L1cam: L1cam<tm1.1Vlem>/L1cam<tm1.1Vlem> PMID:15067019
- l7R5: l7R5<1R>/l7R5<1R> PMID:11792855
- Lama3: Lama3<tm1Crt>/Lama3<tm1Crt> PMID:10366601
- Lamb2: Lamb2<tm1Jrs>/Lamb2<tm1Jrs> PMID:7885444
- Lamb3 (laminin, beta 3): Lamb3<tm1.1Hosc>/Lamb3<tm1.1Hosc> PMID:25350318
- Lamc2: Lamc2<tm1Uit>/Lamc2<tm1Uit> PMID:14632187
- Ldb3: Ldb3<tm1Chen>/Ldb3<tm1Chen> PMID:11696561
- Ldha: Ldha<a-m11Neu>/Ldha<a-m11Neu> PMID:9457676; Ldha<a-m12Neu>/Ldha<a-m12Neu> PMID:9457676; Ldha<a-m3Neu>/Ldha<a-m3Neu> PMID:1644279
- Lef1: Lef1<tm1Rug>/Lef1<tm1Rug> PMID:7958926
- Lgi1: Lgi1<tm1.1Ics>/Lgi1<tm1.1Ics> PMID:20659958
- Lhx5 (LIM homeobox protein 5): Lhx5<tm1Lmgd>/Lhx5<tm1Lmgd> PMID:10325223
- Lhx6: Lhx6<tm2Vpa>/Lhx6<tm2Vpa> PMID:17376969
- Lin28a: Lin28a<tm1Egm>/Lin28a<tm1Egm> PMID:20512147
- Lmf1: Lmf1<Gt(OST195742)Lex>/Lmf1<Gt(OST195742)Lex> PMID:25302068
- Lmna: Lmna<tm2.1Gbon>/Lmna<tm2.1Gbon> PMID:22090424; Lmna<tm1.2Yxz>/Lmna<tm1.2Yxz> PMID:23998933; Lmna<Gt(S7-1F1)Sor>/Lmna<Gt(S7-1F1)Sor> PMID:21818413
